microRNA set: PDIA3
Species: Mus musculus
Database: miEAA, miRTarBase mature

microRNAs (1):
- mmu-miR-330-5p
